HPAFII
Homo sapiens, Harmonizome dataset DepMap CRISPR Gene Dependency

Link: https://depmap.org/portal/cell_line/ACH-000094
Set type: cell line
Association: gene-cell line associations by sensitivity of cell line to gene knockdown
Measurement: relative cell proliferation

Genes (1605):
EBLN2, LYSMD3, THEMIS, CXCL11, OMD, CCNG2, IL22RA2, TMPRSS11F, CD47, WNT7B, FAM111A, ZKSCAN8, ITGB3BP, PIH1D2, ZNF677, ABHD4, BTLA, ZNF429, PCDHB14, CYP2C19, NMRK2, TAS2R60, GALNT11, VWA5A, MAGEB6,
WNK3, KIAA1210, ZNF420, IL13RA2, DTX3L, ACAT1, WLS, IL10, SLC4A10, EPO, ZNF454, CYP4V2, ZNF519, KRTAP12-3, SSPN, JCHAIN, ELOVL7, SKIL, ZNF385B, B3GALNT1, SLC10A5, PEX11G, C3AR1, MAOB, METTL4,
PAQR9, TRAPPC3L, ARHGEF37, MCMDC2, PIK3C2A, IL33R, PGAP4, ACCS, SPTSSB, CFAP184, LYPLAL1, ZNF239, MAGEA4, DCAF16, OSBPL3, BTBD16, OSTF1, CYP2C8, ALPP, GOLPH3, NPTN, HSD3B2, ITPR2, IL3, UGT2B28,
STON2, STAMBPL1, NMU, GPC6, SLC27A6, SCARB2, CD300LD, GIPC2, CRIP2, ZNF765, C12orf60, XPO6, GABRR1, BCAT1, CLMB, TMPRSS15, KLF3, PLEKHS1, LRRC34, IL33, C12orf71, NEK7, XIRP2, RAB38, GPR19,
RBP7, IFNA16, BKGD, EEA1, ELOVL3, ACKR1, CROT, PDE6D, FUT9, RGS2, PCDH12, PRELID2, ZNF552, SUMF1, ALKBH1, MAP1S, STXBP4, PAIP2B, NF1, RSPH4A, ZNF10, CD2AP, CSPP1, MTRES1, CCR9,
LYZL4, MCFD2, LXN, FBXL2, SUCNR1, ABHD14B, CISD2, FGD4, BTG4, RASSF8, PTTG2, CCNB2, USP12, PCDHGB7, SRARP, LRRFIP2, RNASE11, LYRM7, GSK3B, RGS18, PAG1, FZD5, TMTC4, CTHRC1, PRSS22,
SORBS2, RAB2B, CDKL1, TEX36, SDSL, ZNF213, LSMEM2, BEND2, PILRA, EPX, SWT1, RHOU, GAL3ST3, SLC17A8, MFAP2, COL9A1, ZNF770, GCSAML, LRP5, GFRA1, GNB5, HACD3, WFDC10B, ADGRA3, ZNF662,
F9, HOXB1, GPALPP1, AHNAK2, ZDHHC21, AMOT, IBTK, ZKSCAN1, SLC12A7, CARD18, UBE2E2, TMEM212, TUT7, PDC, SAT2, SPEM2, G3BP2, CAV3, LRIT2, WASL, TMPRSS12, DEFB136, APLN, CLIC2, FADS1,
KCNK16, IMMP1L, GABARAPL1, PHACTR4, MDH1B, SLC66A3, LRSAM1, HNF4A, SERTAD4, FBF1, MAP1A, KCTD11, ZNF783, IL26, BMPR2, RAB11FIP3, BEX2, ANKS4B, ZUP1, ZNF514, KIAA0408, EDC3, KLRB1, ZDHHC6, DNAH6,
IFNGR1, ANO10, SLC38A4, PIBF1, TSPAN8, PTCD2, BROX, PDCL2, IFT27, SELENOM, RBM26, STMN4, TPP1, PPP1R3A, FAM47A, TMEM253, EVI2B, IL17RC, SEC14L4, TEX55, UBD, SPATA3, DNAJB9, SSMEM1, SELL,
CSNK2A1, PDK1, KDELR3, ANKRD12, ASPH, LNX2, ISX, KIF4B, ADSS1, ITPRIPL2, PCDH1, FSBP, FAN1, RFX3, ZNF184, TNFRSF25, RABL3, ZNF701, PRPF40B, CHI3L1, ELAPOR2, DDR1, MMAB, LALBA, SLC26A9,
ZBTB25, ARMC3, PPID, HTR2C, KLHL28, GPR50, MRGPRG, GPX3, KRTAP4-5, PARP9, PORCN, TNFSF11, FAM9A, RTL4, THEM4, GCNT1, IL20RB, IER2, PABPC3, ANPEP, LINGO1, TBXT, PYHIN1, PRKCZ, FAM131A,
GPAT3, GNPDA1, GRIA4, TAS2R46, FGF9, CDX2, RECQL, RSPO3, GRP, PLSCR5, GNA12, GASK1A, TPRG1, GCNT3, NXPH2, GP1BA, SPINT2, NEUROD6, IFT46, ERICH1, PDYN, ALOX15, RAB3IP, MDH1, ANOS1,
ENPP6, SETD4, KATNBL1, LDB2, CDKN2A, RHEBL1, SPEM1, CLU, CXCL6, VSX2, EMCN, AGMAT, PROM1, SCPEP1, ADCY5, DEFA4, PRND, CNOT8, LAMB1, PSG3, ZNF181, TUB, H6PD, RSRC1, SPINT3,
CC2D2B, ORM1, AKR1A1, FAHD2B, CRISP2, NOL4, ZNF304, GREB1, FOXA3, CXorf58, PROK1, ANXA7, ETV3L, AFF2, SFT2D1, HNF1A, RBKS, NUDT22, CDO1, ERMN, GRINA, C11orf21, CAPG, ZNF746, TAAR2,
LDAH, GHRL, HERPUD2, GPR25, NCK1, PAGE5, STAC, ZRANB3, USP50, MAGEB4, PDE4C, IL32, DNAI2, PGM2, ANKRD37, MAGEB16, TRIM6, WIZ, SLC22A23, DUSP5, OXNAD1, CLDND1, MECP2, LIPC, GARIN2,
ABCD3, DYTN, PRKAR1B, SPINK13, GFI1B, CCDC146, ZNF23, ITPRID1, FBRSL1, FOXE3, ZNF83, SLC51B, DNAI7, TNFRSF10C, CFAP36, ICOSLG, SEMA4A, PPP1R13B, TSPYL4, CSNK1G3, LCN2, FGF7, LCOR, GAL, DALRD3,
MSMO1, ANGPT4, PLIN2, GUCA1C, CASP8, NCSTN, CHPT1, C1QTNF2, KLHDC10, CIITA, HYCC2, SEMA4G, DDHD1, TMEM79, ILRUN, SBF1, APOBEC2, CLEC12A, TTC8, HMOX1, MOXD1, NEB, TMPRSS9, NAT9, PHETA2,
SHBG, NKIRAS1, HSPA12B, FAM13C, SLC25A31, HOXA2, ACYP2, CCDC70, BEND6, GAB4, SCGB2A2, AP1S2, ARNT, CALB2, SPARCL1, EMP3, DDX60, CREBRF, MARF1, TNFRSF11A, IHH, PCDHA5, EDF1, EMC10, MUCL3,
FBXL3, SLC25A44, DNMT3L, PPP2R1B, MAGEA10, ARL14EP, CASP5, ZNF221, NRG1, CMPK2, TMEM63B, FER, RFESD, ZNF727, FOS, PVALB, PLEKHM2, CHCT1, LGMN, ZBTB3, PPP1R27, LHFPL4, CCN4, SCUBE1, C6orf58,
SLC16A8, IL17A, AQP6, LRRC41, VSIG2, HORMAD2, APEX1, RGS6, H2AZ2, POGLUT2, FAM9B, LEKR1, NRG2, RNF146, DESI2, C3, EFHD2, VN1R4, IRAG2, SLC35E2B, NANS, SPHKAP, CTSK, IL17REL, TYW1,
DVL1, ATXN3L, COL8A2, NKG7, PGRMC2, RNF152, PPIC, MTERF2, DISP1, GPR137B, NEUROD4, LENEP, OSBPL1A, DEFB112, CLOCK, SLC35D2, GDF6, NGB, LIN7B, TMX3, NME9, TCEANC2, VRK2, MAEL, CCDC157,
PARK7, C4orf33, SAMD3, ALOX12, TMEM31, ESRRA, ADAMTS13, ZNF740, RPRM, SLC35F6, KIAA1755, PRSS38, NUDT7, TBC1D4, SWAP70, INPP1, BCL7A, TNFSF8, KRTAP10-10, PTPRJ, RSBN1, KNCN, CYLD, CCNE2, HDIP1,
TNFRSF21, PDE5A, SPAG7, LRRC39, SERP1, CHURC1, GJA1, ZNF689, FKBPL, NYAP1, TMEM170B, TEKT1, RWDD1, NECAP2, H4C9, XKR3, SLC26A7, GAS2L2, CFHR5, TMEM184B, ZNF442, PRICKLE1, VCF1, SLC15A2, CDKL3,
KRT74, TCF7L2, WASF2, TRPM3, ZBTB6, AMT, NEK2, ZSCAN31, ZC3H12C, TLR4, BLZF1, KLK2, CPLX3, SPATS2, SGO2, ADGRV1, MMP14, IRF2, TMPRSS11E, SSBP4, GPR83, SEMA6D, RCHY1, DGKH, ZCCHC17,
C1orf94, SPMIP2, ZNF132, TCAIM, RIPPLY1, PHYHD1, PROC, EFCAB7, AADACL3, ACVRL1, COL12A1, PLEKHJ1, QPRT, PCCA, SCAMP4, SMPDL3B, MAPK13, PEAK3, KCNH4, RNF170, SRPK3, FAM133A, BCL7B, CLIC3, PPP1R9A,
NTN5, FCHSD1, ANKRD61, TRIM52, ACAD11, GRK2, ZNF165, SFMBT1, KCNN3, ZNF543, ZNF581, ARFGAP1, DUS2, IZUMO4, PALD1, ZIM3, C5orf15, ZNF623, RAD54L, PTGR1, EEF1AKMT4, RAB33A, PSG11, SLC38A11, SVIP,
YTHDF1, APOBEC3H, ORAI2, HOXA1, HSDL2, CPA1, CIRBP, ZNF100, RADX, SERPINB12, H3C3, ACER1, CEL, TMEM200A, TSHZ2, WFDC2, ARL6IP6, ZNF782, SGCA, CRISP1, PCDHA2, ZKSCAN5, INSL4, TMEM254, CNOT6L,
DCBLD1, USP20, GALP, TCEAL9, DSG2, PCDHB13, STK33, TYW3, POTEC, JOSD2, CTSV, CPA6, DEFB125, CHPF, LPXN, CSRNP1, LZTS1, CFAP210, MAPK9, CCDC25, ITGB1BP1, RPTN, C1orf198, RTP5, NT5C2,
HLA-DPB1, YDJC, SGPL1, ZNF556, LHFPL7, TAAR5, TMEM14A, CYSTM1, ZNF684, TECTA, SAYSD1, TLE3, MLLT3, ONECUT3, DNAJC16, TOMM7, RNF217, C1orf116, STX19, NUP62CL, GOLGA7B, CAPN7, ZNF517, SLC13A2, DLAT,
SPATA31E1, GRHL3, NR5A1, CXCR1, ZNF19, KDM5C, SLC4A4, RPGRIP1L, YPEL2, TECPR1, LRRC14, RNF125, NT5C3B, ARHGAP18, PBDC1, METTL24, KYNU, TOR1AIP1, UMOD, LAMA3, PRDX4, MOGAT1, VCAM1, CYFIP1, ACP6,
DNAH2, CELF1, PCDH8, DBNDD1, ZNF37A, CETN3, DCST2, COL17A1, TLCD3B, SLC4A1, KIAA0825, HLA-DRB1, DNALI1, HADH, SUN2, KDM1A, CCDC122, IL19, COL24A1, TM6SF1, IDE, MGAT4C, ASPG, RAMP2, ZCWPW1,
CEP350, INA, TM4SF1, DSTN, C7, HGF, HDGF, GAST, PNRC2, H1-8, KLK1, UGT8, APOC2, ACSS1, CALHM1, ZFPL1, ACBD4, TRIM14, PHF1, CYP4F3, LMBRD2, UGGT1, ARHGAP44, KLK15, TFF2,
ABCA3, TP53BP2, TBC1D30, ACTR3B, MUC1, ANGPT2, AS3MT, CALHM3, CIB3, CNPY1, CASP1, MFNG, CNTN3, ABHD1, OSTN, CCDC68, TM2D1, CMA1, PPARGC1A, CFAP43, IRS1, ADCY6, HERC5, CPTP, SLC6A5,
FUBP1, TGOLN2, FAM117B, TSACC, TFPI2, CNEP1R1, ARHGDIB, NYAP2, CFAP58, TFF1, TNIK, ENPP3, FMOD, RBBP8NL, SMIM12, FTL, SMIM24, CCNY, SAMD10, AGBL2, OMG, CHST12, FYTTD1, ACP3, TTC7A,
SP110, TIGD6, SLC35A3, C10orf62, MESD, HEG1, LAMP5, FLNC, TASOR2, CYP26A1, SERPINA10, TSSK3, SRPK2, GON4L, RASAL1, N4BP1, YWHAB, SYT11, OASL, CTNNB1, SULT1B1, REXO1, CACNB1, DLG5, SLF2,
TEX19, MISO1, SLC22A25, MAGEE1, TSPAN17, DMAC2, ASB13, SCAF11, TNFAIP8, PCGF1, MYH8, BAZ1B, C2CD3, C8orf58, DEDD2, TRIP6, KCNK5, ZNF548, ZMIZ2, SSUH2, CCT6B, DLGAP4, ERCC6L, OPA3, CERS4,
STPG4, DPEP2, EBI3, SFRP2, SLC22A3, KRTAP12-1, PTRH2, LARP6, CCDC184, MEF2D, NCAM2, TRIM35, SLURP1, OXT, STAC3, MFGE8, FMNL2, ZIC3, DYNLL2, HSD17B13, NTF4, FBP1, E2F1, GLIS1, ZNF486,
VPS4B, BLCAP, GDI2, CCDC28B, ELSPBP1, CA8, PSG6, GCKR, SLC33A2, BBS5, RAB8B, EIF2A, GYPC, PIGM, DGAT1, NPAS4, GUCY1A1, CLEC1B, CLDN10, TMEM179, HPR, PANK3, ZFYVE16, MEX3A, COMMD5,
TNFRSF6B, ENO3, PDZD9, DACT3, ELF1, LMCD1, BLTP1, INVS, MPDU1, TDRP, PLEKHG7, DNAJC18, ZNF234, NLRP14, KNSTRN, HDC, H3-4, PLOD1, WNT8A, IL1A, ZBED4, CYP2E1, TMEM250, SNX17, PFN3,
DHX29, NT5C1B, TNS2, TLCD3A, FBXO16, CCL19, SCAMP5, PRDX5, DNAJC25, CHAMP1, THAP10, MXRA8, SLCO3A1, BHLHE41, ZBTB14, ANXA3, CATSPERT, SLC35G2, ITLN1, PDLIM4, LYPD5, HIGD1C, LBX2, SULT2A1, RBAK,
AFP, UFSP1, PFN4, DOCK5, KRTAP12-2, SNN, BMP1, TSBP1, EPM2A, MAFF, BTN3A1, APOL3, GPR84, PIGR, RNF224, SELP, SPATA18, FLRT2, BOLL, TOGARAM2, SERP2, SMAD6, TEX9, CRLF3, ARMS2,
GNPTG, ENSA, MMP19, ST3GAL4, RPGR, AZI2, SAMD9L, GDAP1, RNF207, EYS, FAM194C, TMEM106C, ANKRD24, NPTXR, ERP29, RGR, ENTPD6, HCN2, PCSK2, EDN1, ZZZ3, E2F2, COX8A, ACP1, DTNB,
PLCXD2, C10orf90, EFNB2, CST9, HSF2, GUCY2C, SCN1A, RHBDL1, FBLN1, ARMCX5, ECRG4, BTG2, EPN2, RETNLB, MYL2, STMN2, CERS6, SAMD13, PHF21B, FXYD6, COL9A2, PTP4A1, NUDT5, EZR, SERPINA3,
UAP1L1, MTHFR, ICAM4, MTMR3, HIC1, RING1, PPM1B, AQP12B, ACVR1C, HSPB7, FBXO28, ACBD7, GPR171, ATP8B1, SLC16A12, COL11A1, AMH, ACE, PRR30, SIRPB1, CIMIP5, KCTD19, UBE3A, APOL6, TTC39B,
SLC25A27, EPHA5, CORO2A, MELK, DMBT1, LECT2, LEPROTL1, ZC2HC1B, LCT, CLEC2B, ANKIB1, PTPRD, ZBED3, KGD4, CYB561A3, IFIT5, DGKG, PCSK9, SHISAL1, CRYBB1, ZNF562, NCKAP5, TOMM6, CHLSN, ASB9,
RPL3L, TBCEL, JMY, COL20A1, TAS2R41, NAT8, CFHR1, ELF3, HS6ST2, EBF4, CXCL2, PRPH, ADCY4, UAP1, CYBB, ZNF311, SMTNL2, EFHC2, PTGS2, DLGAP2, OSBPL2, SH2D7, BBS9, APOBEC3C, PBOV1,
C14orf180, DNAH14, MYH15, DAGLA, ZNF764, MTMR4, MAPKAPK5, ARHGAP8, LRRTM2, MLF2, ZNF805, H2BW1, PVRIG, SPP2, COX16, PON3, CCDC172, FAM186B, CMTM2, PDPN, BOD1L2, CYB5R4, TAGAP, BLOC1S3, WAPL,
CNFN, PARD6B, SMCO4, TMEM51, TRIM28, PGR, PPFIBP1, MGAT4B, ZC3H3, C2CD4D, NPHP4, RAB2A, SRI, RAET1E, C6orf47, ZNF273, SMIM20, SERINC4, C19orf84, ABHD3, UPF3B, TACO1, SLC34A1, AVPI1, SMDT1,
TIMM17B, C1orf185, ZNF706, TMEM234, SFRP5, LYRM2, TBC1D13, RAB40AL, BASP1, CELA3B, ZNF84, NDUFA5, BMP10, CCDC33, SLC23A2, GPR17, COL4A3, ANKRD33B, NRK, PTPRB, IL36G, PAQR4, HYAL1, SPACA3, GCK,
ZNF641, ARSF, STARD5, DCHS2, TM7SF2, CDH20, KCNJ8, IFI27, ACRV1, KLK13, NUAK1, MS4A6E, GIMAP8, UNK, CPNE8, HP1BP3, EIF4H, ZXDA, NNMT, ROR2, CEMP1, CIMIP2A, FAM161A, NUP210L, PRKCB,
COL2A1, HIKESHI, PLEKHB2, ZNF79, NXN, ZNF658, DAPK1, NNT, TCEAL4, VSNL1, SIX2, DAW1, ATRNL1, EPHX1, DRC2, PEX19, GSR, TEX38, ACBD5, JUNB, FAM131B, BICD1, GPR148, CSNK1D, CLCN1,
TMEM126A, AMBN, GRK4, CREB3L3, MSGN1, ZBTB42, PPOX, SIGIRR, SOAT2, SP4, ZNF90, CHKA, ELN, GFOD2, LYLDT1, CNIH4, PARD3B, ADCY2, PLAAT2, UPK1B, ETFA, CLIP4, LIMS2, FNDC5, TCL1A,
ENTREP3, CSDE1, AMIGO1, KRTAP9-6, STRN, ERLIN2, PEX5, KMT2E, DNAJC6, EAF2, CHD8, TRPC4, SLC35D1, PDCD4, ANKS6, ZFP42, CCDC13, USP17L10, MIB1, AMHR2, TMEM43, POPDC3, ABLIM2, MEI1, KIF21B,
FAAP20, SERTM1, IL11RA, MYL3, TMEM72, IRF2BP2, HDHD2, H1-6, C6orf52, AJAP1, ZG16B, TMC3, PCED1A, CARF, ZCCHC12, LY6K, PTPRN, CHIC1, CHI3L2, CC2D1A, NUDT8, PRDM6, RAB39B, DDN, SLC4A9,
DNAJB6, KBTBD11, WFIKKN2, CHST5, CEP68, TXNDC12, BANF2, CRHBP, TMPRSS5, SPRR4, ACACA, MRGPRX1, BPHL, ABI1, WDR45, TFF3, LAMTOR5, MTO1, NLRP13, CEP44, SELENOW, XAGE3, TMEM74, ITM2C, NRAS,
ACKR4, TMEM35A, AEBP1, GMPPA, NDRG1, EPC2, IL6ST, WFS1, CLCNKB, PGLYRP1, OGFR, DDX50, IDI2, SFTPD, SLC22A14, CXXC4, SP2, FGFR1OP2, ALG6, ABCG4, MYBPHL, H4C5, ACTRT2, LRRC3C, UTS2R,
APH1A, HAT1, ST3GAL1, CTIF, PPP1R21, LRP1B, CCDC27, MIX23, UFC1, ZNF557, CSN2, GPD2, NEK4, VMAC, CFHR3, SPATA6, H3-3B, MCU, TMEM45B, P2RY14, DEFB126, FGF18, LRRC20, RNF133, GPX6,
KNOP1, TRDMT1, SLC25A53, FMO4, RBPJL, KCNAB3, PTPN9, LIFR, NLRC4, NRBF2, SLC7A1, FOXL2NB, ADGRG7, STRBP, BCAN, GPR180, MOGAT3, GPRC5D, PRKCQ, CALD1, FIGNL1, DTD1, MPP4, SETBP1, CCN1,
STYXL1, H3C10, C2CD2, TTC38, RPL10L, CLMN, TRIM54, TAS1R3, TMEM240, PRR14L, BCL3, FAM185A, EDC4, NPC1, C14orf93, HK3, PQBP1, CEACAM8, DCDC2, TMEM131, PTH2, WWC1, VANGL2, MYCN, TM2D3,
NME5, PER3, SORCS2, IL20RA, PRKG1, H4C2, CAPN10, EPM2AIP1, MBD5, KRTAP3-2, ZNF703, L3MBTL4, DNAJC22, B9D2, CCDC15, ST6GALNAC1, CUZD1, TTC9, VAMP7, ASAH2, ITIH1, TRIM22, CCDC179, MEGF9, SEMG2,
CA13, ZNF551, DAAM2, KHK, RIPOR3, EMILIN3, UNC13C, POLR2M, CCR8, NXPH4, ANGPTL8, ACSL1, SLC23A1, IMPG1, SLC52A3, SIX5, PIGA, HOXB13, LCE1B, BCL9L, TRIM4, PLEKHD1, MYT1, CYTL1, TNF,
TRIM23, ARHGEF15, ANKRD22, ISM2, SERPINA5, CPA3, PGP, DIP2A, S100A9, CTNNA2, PNPLA4, RPS27L, FASN, FUT6, ABHD13, NOX3, IL22, CFAP96, IL38, CAMK4, TMEM244, GOLM2, NCF4, UXS1, KIF19,
NCOA6, C8orf33, ATXN1L, LCN8, HBZ, TNFAIP6, RAPGEF3, NAALADL1, ARL9, SLCO1B3, ELAVL3, CAMSAP1, ST3GAL2, PLAAT3, PIP5KL1, CBLL1, NIPSNAP3A, BFSP1, CBARP, LRRC23, SIGLEC7, ELAVL4, ZP2, KHDC1, GRB7,
NASP, RELL1, IFT52, FXR2, MUC12
